Gene set: cerebral gyrus
Species: Homo sapiens
Database: Harmonizome dataset TISSUES Text-mining Tissue Protein Expression Evidence Scores
Description: One of the convolutions of the surface of the cerebral hemispheres caused by infolding of the cortex. (BRENDA Tissue and Enzyme Source Ontology, BTO_0002495)
Set type: tissue
Association: protein-tissue associations from automated text-mining of biomedical literature
Measurement: association by text-mining

Genes (541):
FOS, SMUG1, SLC6A4, MFGE8, TMEM245, PVALB, PRSS3, HTR1A, CALB1, ACHE, BDNF, COMT, DRD2, APOE, CHAT, GRIN2B, CALB2, COX5A, HNMT, MAOA, PAFAH1B1, IER3IP1, TH, CLIP1, MAPK14,
OPRM1, TUBB2B, ZNF804A, KLK4, SLC17A7, ADAMTS2, CA4, DCX, DRD4, GAD1, DLGAP3, GAD2, DTNBP1, GRIN2A, CFAP47, NTS, FMR1, MAPT, CTXN2, CCK, CRH, HSPA4, CNR1, EXOC8, TAC1,
NPY, SYP, PDYN, NRG1, CREB1, TUBA8, FKTN, PENK, DISC1, DAOA, SP6, DIPK2A, SST, GFAP, RBFOX3, SLC6A3, GRM5, PPP1R9B, GRIA1, CHRNA4, ANKK1, TUBG1, PNKP, ADCY8, CARS2,
DOCK11, WDR62, GRIK1, FEV, LPP, ADCY1, CHRM1, PTK7, GPRIN3, SNAP25, GRM1, LYRM4, POU3F4, SERINC5, OR4N4, ZNF24, DNAJC19, TNN, COBLL1, METTL13, DLG4, TFCP2, LEP, RELN, ACD,
PSEN1, GRN, TARDBP, SYCN, SLC25A12, FOSB, LSAMP, FABP3, SDF4, MCPH1, C9orf72, CSTB, RGS4, TRANK1, GRM2, RICTOR, MAP2, QKI, ANKRD54, NRGN, ADAT3, APP, RASGRF2, NGF, DEPTOR,
NAA10, MEA1, NTF3, ELP1, OXTR, SLC17A6, PLLP, WDR81, GFM2, BCHE, MOG, MAOB, NPS, OXT, KCNK6, MRGPRE, ASPM, PRNP, CALY, CACNA1C, SLC25A24, TCEA1, CA1, SLC1A2, EMX2,
UHMK1, DBH, JUN, GRIA2, KPNA4, AKAP5, PCSK7, PCLO, GRIN1, CASP3, CTBS, PRRT2, FBXW11, CELF3, DGKH, VSNL1, ADGRG1, SLC18A3, EGR1, WAPL, POMC, DCBLD2, RAB3A, MECP2, STX12,
SLITRK1, ADCY2, SLC1A3, SLITRK5, MARCHF7, COX6B1, DRD3, NTNG1, GIPC3, HCRT, SYT6, SLC6A2, SGCG, LAMA2, LRRK2, TAGLN3, CLCA4, GRIK4, ARC, CTXN3, FKBPL, RFX1, RGS3, CNTNAP2, INS,
IQCB1, PCBD1, GALR2, EGR4, ATG4C, CLCA2, CNNM2, CD9, HIP1, VRK2, GRIK3, CARTPT, SP9, NHEJ1, BPI, TMEM106B, HTR3A, LIPF, SLC67A1, MC1R, ERBIN, ARHGEF11, RNF123, TUBA1A, AIF1,
OPN3, HGS, TACR1, DLGAP2, AGXT2, LIPC, PLPP6, KCNA3, EFNB3, UBA3, CRHR1, ABHD6, ADRA1D, COX6A1, HOMER1, FOXO6, ADNP, GABRB2, FZD6, ZRANB2, CDH9, CSF2RA, GPS1, MYO3A, AVPR1A,
TECTA, COX10, RPS4Y1, ALDOC, RFX4, MBP, GOLM1, NEUROD1, GPR85, CLCA1, CORT, ATP6V0C, FRAT2, PSMC5, ATP5MC3, NR3C1, LMO4, SLC25A3, CA3, EIF2AK3, LRPPRC, DLGAP1, SRPX2, NR1D1, MED12,
AMBRA1, GAP43, CDH10, RAB3GAP1, SMARCAL1, DLG3, HSPA6, HMBS, MTHFR, SLC25A14, GRP, DCLK1, SLC6A1, NTNG2, SYT1, HTR2A, TIMM8A, GIPC2, GPAA1, CDK5RAP2, LGI1, NPSR1, COLQ, CKAP2, CALM3,
CALM2, KALRN, NOVA1, PCM1, AHSG, CALM1, ADORA1, NFASC, BCS1L, FGF2, NDE1, RGS17, PDE10A, PPP1R15A, MAPK12, MCCC1, RNF7, ACKR5, CHRNB4, NPHP3, ESR1, DNAAF4, RGS18, MOBP, TPH1,
KIAA0319, CBS, USP9Y, DCDC2, LHB, DAO, PNOC, EMX1, MTX2, HRH1, MRI1, OGG1, HPCAL1, MRPS7, STEAP3, IRF6, SCN1A, PHIP, KIF2A, SLC1A1, PCDH17, APOBEC3A, RGS12, NKD2, JAML,
CSMD1, GABBR1, ADAT2, SOD2, ECI1, NDC80, KIF5C, TBX1, ATP5F1A, MT1H, GDF1, ENO2, RGS8, SF1, GCOM1, SLC17A5, CFD, RGS14, SRCIN1, SLC30A1, NKD1, NTSR2, EGR3, HDAC5, CA14,
LMLN, GLS, PRSS12, CDK5, PSENEN, ARHGEF9, TUBB2A, DHX9, MPDZ, SNCA, NEFL, AMTN, CDNF, GAL, IFNE, FRAT1, MT1F, DNTT, GDF10, HDAC2, UCHL1, MAPK13, CAPNS1, PAX6, LAMB1,
MTR, CLU, APOBEC3B, KLK15, TREX1, WWC1, FLVCR2, CLDN11, GLS2, CHRNA3, UGT8, SLC39A6, CHRNA7, GDF5, PER2, WNT8A, RGS10, CHRNA5, NMB, SCN10A, EVC, UTY, PLXNA4, NR1I2, GLUL,
MPZ, COL14A1, ICMT, MT1X, MT1G, GRM4, CRMP1, CPLX1, EGR2, BMAL1, ROBO3, MT1E, RBM10, RAPGEF4, UQCRFS1, MAD2L2, PSMA2, PRSS21, RFC1, TACSTD2, RORB, SEMA3E, ADRA2A, SYT7, MAP9,
CA13, NRN1, RNASEH2A, SIX5, DGKZ, TREM2, OPRL1, ACAP3, GRM3, ELAVL4, GSX2, NOTO, TAMALIN, ELAVL2, KLHL2, SATB2, MLXIPL, ZFPM1, DLX1, CKB, FKBP5, CHRM2, DCTN1, BNIP3, BCL11B,
KCNAB2, SLC17A8, HSPA9, OPA1, IFNA1, MBD1, GRM7, CPLX2, TIE1, FOXP1, GRIN2C, NCF4, DYNLL1, BHLHE40, ATF2, PMP2, SHKBP1, BHLHE41, CHM, HCAR2, IL31, KCNA4, ATP6AP1, BCAM, SLC25A20,
TMEM132D, IRF5, FANCL, PRRC2A, ALDOA, IMPA1, TOMM20, LRP8, MAP1B, TARP, SLC25A27, ROBO2, LRP5, SLC25A13, NR3C2, RAC2, GABRB3, TPI1, GCLM, MAPK3, GRIA3, DTX1, HPCA, SPINK1, TRPV1,
CAMK2G, KCNA1, ELAVL3, WTIP, RPS19, CHRM4, CCL1, SLC18A2, ALDH1L1, SYN1, TRDN, OPRK1, HDAC11, ADAM12, STIM2, SNRPA
